ceh-82 (Homeobox domain-containing protein)
Caenorhabditis elegans, TransmiR v3, ChIP-seq

Level 1: binding at a predicted promoter (31):
cel-mir-8192, cel-mir-84, cel-mir-37, cel-mir-5549, cel-mir-60, cel-mir-8186-1, cel-mir-249, cel-mir-230, cel-mir-35, cel-mir-74, cel-mir-41, cel-mir-5595, cel-mir-356a, cel-mir-8211, cel-mir-52, cel-mir-2221, cel-mir-246, cel-mir-354, cel-mir-39, cel-mir-1824, cel-mir-239a, cel-mir-86, cel-mir-2216, cel-mir-4938, cel-mir-40,
cel-mir-1832a, cel-mir-1830, cel-mir-73, cel-mir-243, cel-mir-36, cel-mir-38

Level 2: binding at a promoter supported by high-throughput data (6):
- cel-mir-54
- cel-let-7
- cel-mir-56
- cel-mir-2215
- cel-mir-55
- cel-mir-8186-2
